Organism: Caenorhabditis elegans
Source: Gene Ontology annotations
Aspect: biological process
Evidence codes: IMP mutant phenotype

Genes annotated directly (1):
- tpa-1 (Protein kinase C-like 1): involved in, IMP (part of antibacterial innate immune response) PMID:22470487

Further genes annotated to more specific terms (2):
snf-12, sta-2

GO term: positive regulation of antimicrobial peptide production
Any process that activates or increases the frequency, rate, or extent of antimicrobial peptide production.
Identifier: GO:0002225
Synonyms: antimicrobial peptide induction; up regulation of antimicrobial peptide production; up-regulation of antimicrobial peptide production; upregulation of antimicrobial peptide production
Parent terms: is a positive regulation of production of molecular mediator of immune response; is a positive regulation of antimicrobial humoral response; is a regulation of antimicrobial peptide production
Regulates: positively regulates antimicrobial peptide production
Child terms with annotated genes: positive regulation of antifungal peptide production (2)
